microRNA set: GO0005654 nucleoplasm
Species: Homo sapiens
Database: miEAA, miRWalk GO mature

microRNAs (345):
hsa-miR-630, hsa-miR-365a-3p, hsa-miR-126-3p, hsa-miR-877-5p, hsa-let-7b, hsa-let-7i, hsa-miR-30a-3p, hsa-miR-520h, hsa-miR-139-5p, hsa-miR-199b-5p, hsa-miR-20a-5p, hsa-miR-16-5p, hsa-miR-941, hsa-miR-155-5p, hsa-miR-664a-3p, hsa-miR-25-3p, hsa-miR-198, hsa-miR-145-5p, hsa-miR-675-5p, hsa-let-7b-5p, hsa-miR-629-5p, hsa-miR-3929, hsa-miR-548b-3p, hsa-miR-362-3p, hsa-miR-302c-3p,
hsa-miR-885-5p, hsa-miR-106b-3p, hsa-miR-1307-3p, hsa-miR-144-3p, hsa-miR-324-5p, hsa-miR-132-3p, hsa-miR-30e-3p, hsa-miR-100-5p, hsa-miR-1226-3p, hsa-miR-499a-5p, hsa-miR-181d-5p, hsa-miR-208a-3p, hsa-miR-485-5p, hsa-miR-31-5p, hsa-miR-30c-1-3p, hsa-miR-935, hsa-miR-24-2-5p, hsa-miR-93-3p, hsa-miR-9-5p, hsa-miR-221-3p, hsa-miR-130b-3p, hsa-miR-425-5p, hsa-miR-153-3p, hsa-mir-31, hsa-miR-375-3p,
hsa-miR-146b-5p, hsa-miR-320c, hsa-miR-27a-3p, hsa-miR-133b, hsa-miR-1245a, hsa-miR-483-3p, hsa-miR-1-3p, hsa-miR-33a-5p, hsa-miR-23a-5p, hsa-miR-30d-5p, hsa-miR-10b-5p, hsa-miR-16-1-3p, hsa-miR-9-3p, hsa-miR-196a-5p, hsa-miR-212-3p, hsa-miR-376a-3p, hsa-miR-208b-3p, hsa-miR-223-3p, hsa-miR-326, hsa-miR-373-3p, hsa-miR-130b-5p, hsa-miR-216a-5p, hsa-miR-106a-5p, hsa-miR-24-3p, hsa-miR-331-3p,
hsa-miR-98-5p, hsa-miR-340-5p, hsa-miR-182-5p, hsa-miR-93-5p, hsa-miR-30e-5p, hsa-miR-30b-3p, hsa-miR-532-3p, hsa-miR-671-5p, hsa-miR-149-3p, hsa-miR-3200-3p, hsa-miR-605-5p, hsa-miR-200c-3p, hsa-miR-222-3p, hsa-miR-148a-3p, hsa-let-7e-5p, hsa-miR-25-5p, hsa-miR-29a-3p, hsa-miR-210-3p, hsa-let-7a-3p, hsa-miR-30b-5p, hsa-miR-34b-5p, hsa-miR-425-3p, hsa-miR-151a-5p, hsa-miR-30c-2-3p, hsa-miR-301a-3p,
hsa-miR-99a-3p, hsa-miR-625-3p, hsa-miR-542-5p, hsa-miR-639, hsa-miR-1287-5p, hsa-miR-337-3p, hsa-miR-505-5p, hsa-miR-448, hsa-miR-3144-3p, hsa-miR-181a-5p, hsa-miR-214-3p, hsa-miR-101-5p, hsa-miR-122-5p, hsa-miR-1268a, hsa-miR-1301-3p, hsa-miR-302b-3p, hsa-miR-378a-5p, hsa-miR-608, hsa-miR-190a-5p, hsa-miR-28-5p, hsa-miR-1914-5p, hsa-miR-760, hsa-miR-10a-5p, hsa-miR-3679-3p, hsa-miR-769-5p,
hsa-miR-21-5p, hsa-miR-324-3p, hsa-miR-19a-3p, hsa-miR-1225-3p, hsa-miR-3943, hsa-miR-376a-5p, hsa-miR-193b-3p, hsa-let-7c, hsa-miR-1285-3p, hsa-miR-374a-3p, hsa-miR-22-3p, hsa-miR-582-5p, hsa-let-7f-1-3p, hsa-miR-657, hsa-miR-766-3p, hsa-miR-503-5p, hsa-miR-185-5p, hsa-miR-195-5p, hsa-miR-512-5p, hsa-miR-1260b, hsa-miR-133a-3p, hsa-miR-193a-3p, hsa-miR-572, hsa-miR-455-3p, hsa-miR-106b-5p,
hsa-miR-206, hsa-miR-138-5p, hsa-miR-187-3p, hsa-miR-374b-5p, hsa-miR-103a-3p, hsa-miR-135a-5p, hsa-miR-361-5p, hsa-miR-421, hsa-miR-125a-5p, hsa-miR-1303, hsa-miR-338-3p, hsa-miR-450a-5p, hsa-miR-23b-3p, hsa-miR-21-3p, hsa-miR-505-3p, hsa-miR-500a-3p, hsa-miR-26b-5p, hsa-miR-34a-5p, hsa-miR-320b, hsa-miR-299-5p, hsa-miR-188-5p, hsa-miR-942-5p, hsa-miR-1292-5p, hsa-miR-148b-5p, hsa-miR-4326,
hsa-miR-142-3p, hsa-miR-515-3p, hsa-miR-26a-5p, hsa-miR-2110, hsa-miR-652-3p, hsa-miR-10a-3p, hsa-miR-613, hsa-miR-29b-3p, hsa-miR-17-3p, hsa-miR-181b-5p, hsa-miR-346, hsa-miR-500a-5p, hsa-miR-146a-5p, hsa-miR-17-5p, hsa-miR-197-3p, hsa-miR-20b-5p, hsa-miR-192-5p, hsa-miR-340-3p, hsa-miR-30a-5p, hsa-miR-219a-5p, hsa-miR-454-3p, hsa-let-7i-5p, hsa-miR-15b-5p, hsa-miR-143-3p, hsa-miR-92b-3p,
hsa-miR-1229-3p, hsa-miR-296-5p, hsa-miR-625-5p, hsa-miR-498-5p, hsa-miR-519a-3p, hsa-miR-15a-5p, hsa-miR-449b-5p, hsa-miR-1296-5p, hsa-miR-200a-3p, hsa-miR-124-3p, hsa-miR-27b-3p, hsa-miR-491-5p, hsa-miR-383-5p, hsa-miR-1250-5p, hsa-miR-598-3p, hsa-miR-193b-5p, hsa-miR-1180-3p, hsa-miR-125a-3p, hsa-miR-342-3p, hsa-miR-1913, hsa-miR-429, hsa-miR-548a-3p, hsa-miR-361-3p, hsa-miR-424-5p, hsa-miR-199a-3p,
hsa-miR-654-3p, hsa-miR-345-5p, hsa-miR-22-5p, hsa-miR-671-3p, hsa-miR-521, hsa-miR-186-5p, hsa-miR-335-5p, hsa-miR-18b-5p, hsa-miR-29c-3p, hsa-miR-519b-3p, hsa-miR-1227-3p, hsa-miR-330-3p, hsa-miR-423-3p, hsa-let-7a-5p, hsa-miR-377-3p, hsa-miR-520a-3p, hsa-miR-612, hsa-miR-708-5p, hsa-miR-328-3p, hsa-miR-302b-5p, hsa-miR-129-5p, hsa-miR-194-5p, hsa-miR-99a-5p, hsa-miR-34b-3p, hsa-miR-92a-1-5p,
hsa-miR-342-5p, hsa-miR-302a-3p, hsa-miR-203a-3p, hsa-miR-205-5p, hsa-miR-19b-3p, hsa-miR-32-5p, hsa-miR-520b-3p, hsa-miR-943, hsa-miR-183-5p, hsa-miR-101-3p, hsa-miR-215-5p, hsa-let-7g-5p, hsa-miR-519e-3p, hsa-miR-127-3p, hsa-miR-151a-3p, hsa-miR-940, hsa-miR-99b-3p, hsa-miR-204-5p, hsa-miR-16-2-3p, hsa-miR-1224-3p, hsa-miR-140-5p, hsa-miR-191-5p, hsa-miR-744-5p, hsa-miR-423-5p, hsa-miR-877-3p,
hsa-miR-519c-3p, hsa-miR-149-5p, hsa-miR-107, hsa-miR-449a, hsa-miR-892b, hsa-miR-137-3p, hsa-miR-128-3p, hsa-miR-1236-3p, hsa-miR-497-5p, hsa-miR-876-3p, hsa-miR-130a-3p, hsa-miR-320a-3p, hsa-miR-218-5p, hsa-miR-483-5p, hsa-miR-150-5p, hsa-miR-323a-3p, hsa-miR-200b-3p, hsa-miR-26b-3p, hsa-miR-449c-5p, hsa-miR-590-3p, hsa-miR-23a-3p, hsa-miR-140-3p, hsa-let-7c-5p, hsa-miR-663a, hsa-miR-374a-5p,
hsa-miR-372-3p, hsa-let-7e, hsa-miR-501-5p, hsa-miR-380-5p, hsa-miR-615-3p, hsa-miR-661, hsa-miR-141-3p, hsa-miR-34c-5p, hsa-miR-765, hsa-miR-451a, hsa-miR-302d-3p, hsa-miR-628-5p, hsa-miR-224-5p, hsa-miR-199a-5p, hsa-miR-30c-5p, hsa-miR-196b-5p, hsa-miR-92a-3p, hsa-miR-484, hsa-let-7f-5p, hsa-miR-18a-5p, hsa-miR-504-5p, hsa-miR-501-3p, hsa-miR-519d-3p, hsa-miR-378a-3p, hsa-miR-185-3p,
hsa-miR-125b-5p, hsa-miR-874-3p, hsa-miR-148b-3p, hsa-miR-31-3p, hsa-miR-7-5p, hsa-miR-518a-5p, hsa-miR-339-5p, hsa-miR-99b-5p, hsa-miR-96-5p, hsa-miR-1276, hsa-miR-363-3p, hsa-miR-181c-5p, hsa-miR-18a-3p, hsa-miR-296-3p, hsa-miR-217-5p, hsa-miR-298, hsa-miR-19b-1-5p, hsa-miR-488-5p, hsa-miR-769-3p, hsa-let-7d-5p
